Detoxification of Reactive Oxygen Species
Homo sapiens, Harmonizome dataset Reactome Pathways 2024

Link: https://reactome.org/PathwayBrowser/#/R-HSA-3299685
Set type: pathway
Association: protein-pathway associations from curated pathways
Measurement: association by literature curation

Genes (36):
- PRDX1 (peroxiredoxin 1)
- TXN2 (thioredoxin 2)
- CAT (catalase)
- SOD1 (superoxide dismutase 1)
- NOX4 (NADPH oxidase 4)
- GPX2 (glutathione peroxidase 2)
- GPX5 (glutathione peroxidase 5)
- GPX6 (glutathione peroxidase 6)
- TXNRD2 (thioredoxin reductase 2)
- TXN (thioredoxin)
- NCF1 (neutrophil cytosolic factor 1)
- GSTP1 (glutathione S-transferase pi 1)
- PRDX3 (peroxiredoxin 3)
- ERO1A (endoplasmic reticulum oxidoreductase 1 alpha)
- P4HB (prolyl 4-hydroxylase subunit beta)
- NUDT2 (nudix hydrolase 2)
- PRDX6 (peroxiredoxin 6)
- GPX1 (glutathione peroxidase 1)
- GPX3 (glutathione peroxidase 3)
- GPX7 (glutathione peroxidase 7)
- CYBA (cytochrome b-245 alpha chain)
- NCF4 (neutrophil cytosolic factor 4)
- CCS (copper chaperone for superoxide dismutase)
- TXNRD1 (thioredoxin reductase 1)
- NOX5 (NADPH oxidase 5)
- AQP8 (aquaporin 8)
- ATOX1 (antioxidant 1 copper chaperone)
- GSR (glutathione-disulfide reductase)
- CYBB (cytochrome b-245 beta chain)
- SOD2 (superoxide dismutase 2)
- SOD3 (superoxide dismutase 3)
- ATP7A (ATPase copper transporting alpha)
- PRDX2 (peroxiredoxin 2)
- CYCS (cytochrome c, somatic)
- GPX8 (glutathione peroxidase 8 (putative))
- NCF2 (neutrophil cytosolic factor 2)
